Organism: Mus musculus
Source: miEAA, miRPathDB GO Biological process mature

microRNAs (5):
- mmu-miR-1983
- mmu-miR-1b-3p
- mmu-miR-3097-5p
- mmu-miR-412-3p
- mmu-miR-471-3p

microRNA set: amino acid transport
